GO Biological Process Annotations 2025
Organism: Homo sapiens
Source: Harmonizome
curated annotations of genes with biological processes

positive regulation of nuclease activity: HSPA1A, PCNA
  Any process that activates or increases the frequency, rate or extent of nuclease activity, the hydrolysis of ester linkages within nucleic acids. (Gene Ontology, GO_0032075)
regulation of neuronal signal transduction: CLU
  Any process that modulates the frequency, rate or extent of neuronal signal transduction. (Gene Ontology, GO_1902847)
adenosine 5'-(hexahydrogen pentaphosphate) metabolic process: NUDT10, NUDT11, NUDT3, NUDT4, NUDT4B
dsRNA transport: FLOT1, RFTN1
  The directed movement of dsRNA, double-stranded ribonucleic acid, into, out of or within a cell, or between cells, by means of some agent such as a transporter or pore. (Gene Ontology, GO_0033227)
regulation of protein autoubiquitination: LRRK2, MARCHF7, MTA1, RBX1, SASH1, TAF1
  Any process that modulates the frequency, rate or extent of protein autoubiquitination. (Gene Ontology, GO_1902498)
regulation of chloride transport: ABCB1, ATP8B1, GABRE
  Any process that modulates the frequency, rate or extent of chloride transport. (Gene Ontology, GO_2001225)
dTTP biosynthetic process: CMPK2, DTYMK
  The chemical reactions and pathways resulting in the formation of dTTP, deoxyribosylthymine triphosphate. (Gene Ontology, GO_0006235)
negative regulation of keratinocyte differentiation: EXTL3, HOXA7, OVOL2, REG3A, REG3G, SRSF6
  Any process that stops, prevents, or reduces the frequency, rate or extent of keratinocyte differentiation. (Gene Ontology, GO_0045617)
physiological cardiac muscle hypertrophy: PDLIM5, SORBS2
synaptic vesicle uncoating: DNAJC6, GAK, SYNJ1
  The removal of the protein coat on a synaptic vesicle. (Gene Ontology, GO_0016191)
cell-cell junction disassembly: SNAI2
negative regulation of receptor recycling: AP1AR, LDLR, OPTN, PCSK9, TRAT1
  Any process that stops, prevents, or reduces the rate of receptor recycling. (Gene Ontology, GO_0001920)
regulation of excretion: AGTR1, AGXT, CORIN
  Any process that modulates the frequency, rate, or extent of excretion, the elimination by an organism of the waste products that arise as a result of metabolic activity. (Gene Ontology, GO_0044062)
negative regulation of cell killing: CR1, IL13, IL4
  Any process that stops, prevents, or reduces the frequency, rate or extent of cell killing. (Gene Ontology, GO_0031342)
positive regulation of hepatocyte differentiation: MESP1
  Any process that activates or increases the rate or extent of hepatocyte differentiation. (Gene Ontology, GO_0070368)
inner medullary collecting duct development: DACT2, WNT7B
  The process whose specific outcome is the progression of the inner medullary collecting duct over time, from its formation to the mature structure. The inner medullary collecting duct is the portion of the collecting duct that lies in the renal inner medulla. (Gene Ontology, GO_0072061)
regulation of phospholipid catabolic process: APOC2, LDLR, SCARB1
  Any process that modulates the rate, frequency, or extent of phospholipid catabolism, the chemical reactions and pathways resulting in the breakdown of phospholipids, any lipid containing phosphoric acid as a mono- or diester. (Gene Ontology, GO_0060696)
acetate ester transport: SLC22A1, SLC22A2
  The directed movement of an acetate ester into, out of or within a cell, or between cells, by means of some agent such as a transporter or pore. (Gene Ontology, GO_1901374)
myoblast fate determination: IFRD1
  The cell fate determination process in which a cell becomes capable of differentiating autonomously into a myoblast regardless of its environment; upon determination, the cell fate cannot be reversed. A myoblast is a mononucleate cell type that, by fusion with other myoblasts, gives rise to the myotubes that eventually develop into skeletal muscle fibers. (Gene Ontology, GO_0007518)
regulation of circadian sleep/wake cycle, sleep: ADRB1, CHRNB2, FXR1, PARP1, PER3, PTGDS
  Any process that modulates the frequency, rate or extent of sleep; a readily reversible state of reduced awareness and metabolic activity that occurs periodically in many animals. (Gene Ontology, GO_0045187)
noradrenergic neuron development: ASCL1, INSM1, PHOX2B
  The process whose specific outcome is the progression of a noradrenergic neuron over time, from initial commitment of the cell to a specific fate, to the fully functional differentiated cell. (Gene Ontology, GO_0003358)
lipoxin biosynthetic process: ALOX12, ALOX15, ALOX15B, ALOX5
  The chemical reactions and pathways resulting in the formation of a lipoxin. A lipoxin is a non-classic eicosanoid and signalling molecule that has four conjugated double bonds and is derived from arachidonic acid. (Gene Ontology, GO_2001301)
Wnt protein secretion: PORCN, WLS
quinolinate metabolic process: HAAO, KYNU, QPRT
  The chemical reactions and pathways involving quinolinate, the anion of quinolinic acid, also known as 2,3-pyridinedicarboxylic acid. (Gene Ontology, GO_0046874)
spine apparatus assembly: SYNPO
nucleoside monophosphate biosynthetic process: AK1
  The chemical reactions and pathways resulting in the formation of a nucleoside monophosphate, a compound consisting of a nucleobase linked to a deoxyribose or ribose sugar esterified with phosphate on the sugar. (Gene Ontology, GO_0009124)
regulation of phospholipid translocation: ABCB4, CDC50A
  Any process that modulates the frequency, rate or extent of the translocation, or flipping, of phospholipid molecules from one monolayer of a membrane bilayer to the opposite monolayer. (Gene Ontology, GO_0061091)
ribonucleoside monophosphate biosynthetic process: AK1, GART, GMPS, PFAS, RFK
  The chemical reactions and pathways resulting in the formation of a ribonucleoside monophosphate, a compound consisting of a nucleobase linked to a ribose sugar esterified with phosphate on the sugar. (Gene Ontology, GO_0009156)
diphosphoinositol polyphosphate catabolic process: NUDT3
  The chemical reactions and pathways resulting in the breakdown of a diphosphoinositol polyphosphate, 1,2,3,4,5,6-cyclohexanehexol with one or more diphosphate groups and multiple monophosphate groups attached. (Gene Ontology, GO_0071544)
D-amino acid transport: SLC1A1, SLC7A10
  The directed movement of the D-enantiomer of an amino acid into, out of or within a cell, or between cells, by means of some agent such as a transporter or pore. (Gene Ontology, GO_0042940)
